GO Biological Process GeneRIF
Organism: Drosophila melanogaster
Source: FlyEnrichr
Each entry lists genes linked to the term through PubMed papers that mention both.

## regulation of cell differentiation (GO:0045595)
Genes: pon, aop, dpp, wg, numb, su(Hw), hh, Atf3

## regulation of cell differentiation involved in tissue homeostasis (GO:0060786)
Genes: p53, Pink1, CycE, ago, park, GATAe, ci

## regulation of cell division (GO:0051302)
Genes: N, pon, numb, tra2, E2f1

## regulation of cell morphogenesis (GO:0022604)
Genes: dpp, wg, Dh31, AstA, Capa, ey, wit

## regulation of cell proliferation (GO:0042127)
Genes: 192347, pon, chinmo, Piezo, numb, nub, E2f1

## regulation of cell-matrix adhesion (GO:0001952)
Genes: parvin, l(2)gl, Ced-12, Zasp52, p130CAS, tx, msk

## regulation of cellular metabolic process (GO:0031323)
Genes: 192347, aop, chic, hh, pnt, ey

## regulation of cellular response to hypoxia (GO:1900037)
Genes: mir-190, 192347, Hsf, ago, Nmnat, Vhl, Hph, sima

## regulation of cellular response to oxidative stress (GO:1900407)
Genes: 192347, RNaseX25, TrpA1, Hsp26, glob1, Ask1, RyR, MCU

## regulation of centromere complex assembly (GO:0090230)
Genes: 192347, Grip84, cid, wac, ssp2, polo, rod, chm

## regulation of chromatin assembly (GO:0010847)
Genes: 192347, Myc, Iswi, TBPH, yki, brm, His2Av, nej

## regulation of chromatin silencing at telomere (GO:0031938)
Genes: aub, JIL-1, pzg, rhi, piwi, Su(var)205

## regulation of circadian rhythm (GO:0042752)
Genes: 192347, me31B, Hr51, Atx2, NPF

## regulation of compound eye retinal cell programmed cell death (GO:0046669)
Genes: rst, lz, eya, OSCP1, Egfr, sv, wg

## regulation of developmental growth (GO:0048638)
Genes: 192347, dpp, wg, en, Dll, Scr, ey

## regulation of developmental pigmentation (GO:0048070)
Genes: wg, Dll, Atg2, ArfGAP1, dsx, e, g, Abd-B

## regulation of dopamine metabolic process (GO:0042053)
Genes: porin, Buffy, DopEcR, Mvl, Ets96B, trbl

## regulation of dopamine receptor signaling pathway (GO:0060159)
Genes: DopEcR, DCP2, fz2, Dop1R1, Oamb

## regulation of eclosion (GO:0007563)
Genes: Desat1, rk, Ilp1, hid, Burs

## regulation of filopodium assembly (GO:0051489)
Genes: sn, dia, ena, DAAM

## regulation of gene expression, epigenetic (GO:0040029)
Genes: mir-964, G9a, Drs, Pc, trx, for, tara

## regulation of gene silencing (GO:0060968)
Genes: N, chinmo, AGO1, Rap1, kni, cno, Lk, CrebA

## regulation of gene silencing by RNA (GO:0060966)
Genes: N, Rap1, cno, fkh, Lk, CrebA

## regulation of glucose metabolic process (GO:0010906)
Genes: Tps1, Sirt1, Sik3, Hsp83, Adgf-A, p38a, Treh

## regulation of heart contraction (GO:0008016)
Genes: Mlc-c, v, Mhc, Fmr1, HDAC1

## regulation of heart rate (GO:0002027)
Genes: Mlc-c, v, Mhc, Fmr1, HDAC1

## regulation of histone H3-K9 acetylation (GO:2000615)
Genes: per, Ada3, tim, Clk, cyc

## regulation of histone acetylation (GO:0035065)
Genes: Myc, mof, Etl1, Sirt1, cid, Diap1, chm, nej

## regulation of histone methylation (GO:0031060)
Genes: trr, t, CycD, piwi, Kdm4A, Jarid2, pps, trx

## regulation of humoral immune response (GO:0002920)
Genes: LpR1, Gbp1, Rel, Tl, spz, TotA, br, Fur1

## regulation of hydrogen peroxide metabolic process (GO:0010310)
Genes: NLaz, Sod3, Sod2, Akh, Sod1, foxo, cnc, sra

## regulation of immune response (GO:0050776)
Genes: nub, Adgf-A, Fur1, CrebA

## regulation of innate immune response (GO:0045088)
Genes: nub, grh, vvl, Adgf-A, Ire1, Xbp1, Fur1, CrebA

## regulation of intracellular steroid hormone receptor signaling pathway (GO:0033143)
Genes: Hr4, ari-1, ab, EcR, rig

## regulation of lamellipodium assembly (GO:0010591)
Genes: sn, dia, ena, DAAM

## regulation of lamellocyte differentiation (GO:0035203)
Genes: edin, ush, EcR, pzg, ras

## regulation of mRNA 3'-end processing (GO:0031440)
Genes: ewg, elav, su(f), Nbr, Tailor, Slbp, e(y)2

## regulation of mRNA processing (GO:0050684)
Genes: piwi, Iswi, kay, Ddx1, Hsc70-4, SmD1, cpo

## regulation of membrane depolarization (GO:0003254)
Genes: Marf, Fmr1, park, Acam, MCU

## regulation of membrane potential in photoreceptor cell (GO:0016057)
Genes: par-1, N, tau, stmA, Arr2, Itpr, Delta, stops

